Organism: Arabidopsis thaliana
Source: Gene Ontology annotations
Aspect: cellular component
Evidence codes: IBA biological aspect of ancestor; IEA electronic annotation

Genes annotated directly (2):
- AT1G78790 (centromere protein X): part of, IBA
- AT5G50930 (Histone superfamily protein): part of, IEA; IBA

GO term: FANCM-MHF complex
A protein complex contains the proteins FANCM and MHF, or their orthologs, plays an essential role in DNA remodeling, protects replication forks, and is conserved in eukaryotes.
Identifier: GO:0071821
Parent terms: is a nuclear protein-containing complex
